Organism: Rattus norvegicus
Source: Gene Ontology annotations
Aspect: biological process
Evidence codes: IEA electronic annotation; ISO sequence orthology; ISS sequence or structural similarity

Genes annotated directly (1):
- Npb (neuropeptide B): involved in, IEA

Genes annotated directly: involved in, IEA; ISO (8):
- Anapc1 (anaphase promoting complex subunit 1)
- Anapc11 (anaphase promoting complex subunit 11)
- Anapc13 (anaphase promoting complex subunit 13)
- Anapc2 (anaphase promoting complex subunit 2)
- Anapc4 (anaphase promoting complex subunit 4)
- Anapc7 (anaphase promoting complex subunit 7)
- Cdc23 (cell division cycle 23)
- Itch (itchy E3 ubiquitin protein ligase)

Genes annotated directly: involved in, ISS; ISO (7):
- Traf6 (TNF receptor associated factor 6)
- Huwe1 (HECT, UBA and WWE domain containing E3 ubiquitin protein ligase 1)
- Anapc5 (anaphase-promoting complex subunit 5)
- Cdc27 (cell division cycle 27)
- Cdc26 (cell division cycle 26)
- Ubr4 (ubiquitin protein ligase E3 component n-recognin 4)
- Anapc15 (anaphase promoting complex subunit 15)

Genes annotated directly: involved in, ISO (4):
Anapc10 Anapc16 Cdc16 Ubr5

GO term: protein branched polyubiquitination
A protein ubiquitination process in which ubiquitin monomers are attached to a protein, and then ubiquitin polymers are formed by linkages between lysine residues at various positions of the ubiquitin monomers, forming branched linkages, such as K11/K48- or K11/K63-linked chains.
Identifier: GO:0141198
Parent terms: is a protein polyubiquitination
